# LINC02620 (long independently transcribed non-coding RNA 2620)

Organism: Homo sapiens
Source: LncTarD

Positively regulated targets (1):
- FGF7 (fibroblast growth factor 7): Osteosarcoma, ceRNA(miR-1303), cell proliferation(+);cell cycle(+);cell growth(+); PMID 34102610
